Perivitelline space
Homo sapiens, Enrichr library Jensen COMPARTMENTS

Set type: proteins located in a subcellular compartment
Resource: http://compartments.jensenlab.org/

Genes (66):
ABL2, ACR, AKAP8, ALB, AMD1, ATP1A1, ATP1A4, BMP1, C1R, C1S, CALR, CBARP, CD81, CD9, CDIPT, CDSN, CLDN11, CLNK, COLEC12, CTRL, CTSZ, DCPS, EQTN, F12, FDPS,
FES, GDF9, GJA4, GOT1, HAS2, IRAK1, IZUMO1, KDR, KLK11, LDHB, LDHC, MGAT1, NPM2, NPPC, NT5M, OGA, OVGP1, PEBP1, PLCZ1, PRDM10, PRKG1, PRR16, PRSS1, PRSS58, PTGFRN,
PTP4A2, PVR, PZP, SCGB1A1, SPACA3, TMEM176B, TNFRSF11A, TP63, UBC, WASF3, WBP2NL, ZFYVE9, ZP1, ZP2, ZP3, ZP4
